Organism: Aspergillus nidulans FGSC A4
Source: Gene Ontology annotations
Aspect: cellular component
Evidence codes: IBA biological aspect of ancestor; IEA electronic annotation

Genes annotated directly (3):
- ANIA_00703 (WD repeat protein): part of, IBA
- ANIA_04614 (uncharacterized protein): part of, IBA
- skpA (SCF ubiquitin ligase subunit skpA): part of, IEA

GO term: RAVE complex
A multisubunit complex that in Saccharomyces is composed of three subunits, Rav1p, Rav2p and Skp1p. Acts transiently to catalyze assembly of cytoplasmic V1, with membrane embedded V0 to form the V-ATPase holoenzyme.
Identifier: GO:0043291
Parent terms: is a protein-containing complex; part of cytoplasm
